Lymphatic edema_Skin tissue_GSE4333
Homo sapiens, Harmonizome dataset GEO Signatures of Differentially Expressed Genes for Diseases

Study: GSE4333
Link: http://www.ncbi.nlm.nih.gov/geo/query/acc.cgi?acc=GSE4333
Set type: disease perturbation
Association: gene-disease associations by differential expression of gene following disease perturbation
Measurement: gene expression by microarray

Increased expression (300):
SNORD20, IRF3, SGK1, E2F7, KIT, PARD6G, MED20, RAB11FIP2, AGPAT3, ST13, TRUB1, DCAF1, ANXA7, PLOD1, PHTF2, AFDN, CTCF, VPS11, TRIM2, VPS13D, ATXN1L, TMX3, SLC39A6, GPR12, POLH,
WNT2B, KCTD9, DNAJA4, ASF1B, ACVR1, GPBP1, HPS1, BLNK, SLC5A9, FCHO1, CLTC, LGALS4, MB21D2, PMS1, HIP1R, MRPL35, ABLIM1, NASP, TLX1, ASNS, SPAG7, CINP, STX17, IL17F, MYOT,
AKR1B1, IFI16, MEN1, HNRNPU, ANKH, ZNF14, ZNF25, LOC647323, MAN2C1, SAMHD1, NACA2, EPS15L1, NOS1, RSPRY1, COQ8B, GRIK1, RGS16, TOP6BL, PPCDC, LINC00216, DOCK9, PDCD11, GPR87, MFAP2, CTNNA1,
TMBIM4, EIF4G2, AQR, HOMER2, MICAL1, SLC30A4, VWF, CTSB, MAPKAP1, ZNF440, UNC5C, CD4, CFAP68, HOXA2, RUNX3, P2RX6, UFL1, ABCD3, KIAA1191, MMP8, F13B, CAMSAP1, CCNDBP1, KCNK3, SSR3,
ATG2B, APRT, KCTD4, YRDC, ETS1, TBCB, ERCC6, SCG3, FGD3, SBF1, ACAA1, PLCB4, TSPAN15, GPATCH4, SEMA3C, ATP5PF, MYO1E, RFX5, JCHAIN, LDB3, GPC3, HS6ST3, WDR7, NME7, TAPBP,
DLK1, GABRA3, SIAE, STRAP, TRAPPC9, KCNIP4, PRCC, GALNT1, GBE1, SMC3, TRIM15, IGFBP4, BCAS2, NKX1-2, MCM7, CLTRN, MEF2A, HTN1, ACOX2, ERBB4, NPNT, FGG, SLC2A1, PPEF1, CYP3A7,
ZFP64, CPSF2, CC2D2A, ZBTB32, NCAPH2, UBE2V1, OR2L3, TCP11L2, SPOCK3, SMG8, EFR3A, SEC13, TIGD7, NT5DC2, DMAP1, PPP3R2, LOC101928761, SLAMF7, GHR, VIPAS39, PTPN3, GLUL, C3orf62, ACAD9, MAP1LC3B,
CLDN11, GABPA, CAST, EIPR1, CSNK1G1, ENG, POMP, AGPAT5, ADAMTS13, PDE4DIP, TPR, A1CF, MRPL12, ADGRL2, USP1, ZNRF4, ALDH1A1, GLIPR2, ARID5B, SREBF1, CXCR5, OPRL1, PPIA, IL2RG, RWDD1,
GRK1, CDK20, SPNS1, LZTS2, MED7, MFSD8, KRT86, RTEL1, TMEM131L, YME1L1, ZDHHC5, KLF12, ATP5MC2, TMEM131, TNNI2, MDM2, BNIP3L, LIX1L, ARNT2, DNAJC16, TUBGCP3, GALNT11, HSPA6, CCKAR, RPL30,
SCAMP2, TRAF4, B3GAT1, SLC1A4, PKHD1L1, INPP5E, ACHE, ZNF524, LRP10, OSBPL5, HSD17B12, SNRPA1, PIGQ, PCYT2, ZFX, PGM5, GJB3, EPRS1, TMEM130, CPA1, HSPB7, COL4A3, CDC20, CAV1, VIPR1,
CD40LG, GSPT1, TOX4, CCDC66, KCNB1, DLX6-AS1, NDUFA1, CEP135, TMEM106C, PMM2, SLC35C1, PPP1CB, SMOC1, BGN, MRPL13, MYO9A, AGPS, PLD3, FCHSD1, SH3RF3, MST1, ZNF207, SRP68, LMBR1L, EIF2B4,
ASB1, MUTYH, TBC1D12, SMURF2, TRMT61A, IPO13, GABBR2, ARHGAP9, DRC9, CHMP4B, MED12, DNAJC10, ESM1, ZBED1, NHSL3, UBE2K, ACOX1, TKT, CTPS2, ZNF655, MNS1, SNRPE, ARFGAP1, SRPK2, EPC1

Decreased expression (300):
VPS39, KANSL3, MRTFA, UQCRC1, SLC7A9, CCNL1, RXYLT1, PIH1D2, RNF31, CEACAM19, GFRA1, DNM1P35, IFNG, STAG3, MAP2K6, SKI, NUF2, RB1CC1, CNP, EIF2AK4, PIAS2, OVCH2, TBC1D21, ZCCHC8, NANS,
TREM2, JPH4, MRPL50, BAX, CALD1, KXD1, SLC40A1, GNPDA1, SF1, SERPINA1, ICAM1, KIF27, ACSL6, SON, KIF16B, KLHL29, AAMDC, MAZ, APLN, MYO3A, DAZAP2, KCNN2, IL12RB1, CCNB2, CFL1,
ACSS2, CDKN1C, AHCTF1, CCDC88A, FARP2, LPL, ZNF804A, PKIG, C12orf43, LAS1L, SCYL2, PARP1, BCL9, MOCS2, TSSK6, FAM149B1, P2RY1, KLK3, LRBA, NDFIP2, RBAK, XRCC5, ADCY2, TIMM17A, FBLIM1,
ZNF782, ZNF536, ZMAT5, RERGL, PRIM2, SLC35B1, TRIP4, NDUFC1, LZTR1, STAC2, ZMAT1, RANGRF, TFPI2, CRTC1, GARIN5B, HOXB13, NWD1, PLEKHA7, PPAN, PHB1, FOXC2, PPM1E, TAF1A, JMJD4, IRF7,
RAB39B, RIF1, ZC3H7B, RASGRF1, ANXA2, WDHD1, ANKRD50, IMMT, ACSM2A, SPATA46, ELL2, CEACAM1, CCDC28A, MAT1A, MTHFD2L, TMOD3, RNASET2, KIAA0586, BAG3, SNX17, NOL7, SFT2D3, EEF2, TNPO3, C3orf70,
DIXDC1, CTRL, PTTG1, TIMM13, KRTCAP2, YJU2, PSMC1, MATN2, KCNN1, PLXNA2, NUTF2, ZDHHC9, PTPRA, SGCE, SORCS2, ETV1, WFDC5, DHRS4, NODAL, TGFA, BPNT2, RELA, ZNF616, AP2A1, SPSB1,
SLC19A2, XPO6, PSCA, ANGPTL2, PNMA2, PSMD6, MON2, RAB14, ZAN, SMAD9, RPS28, POLR1F, LARP6, FGF10, PPP4R3B, ACIN1, BRS3, KPTN, ZNF706, GET3, GSTP1, CELA1, PRX, IRF6, PSMB2,
ACTR3, CSF2RB, WEE1, GPR37, MRPS5, PXK, ACADL, NR2C1, DUSP10, TTI1, CRK, PRRC1, GPC4, CCND3, E4F1, MID1IP1, PDZK1IP1, ZNF239, TSGA10, LYRM7, PXMP2, RPL6, CDH16, CENPV, ASPH,
CSRP1, WARS1, CD44, ZNF43, PRKX, SUPV3L1, FOLR1, MVD, SEC23IP, AKAP12, NCALD, NPM1, SBNO2, PBRM1, ARHGAP12, IFT140, PRNT, HECTD2, PSD, QARS, KCNH3, OSBPL10, NDUFB6, KCNJ15, INS,
CARD10, LOC646482, ALDH5A1, BPIFB1, MESP2, BRMS1L, SLC19A4P, CAVIN1, CHMP1B, DDN, ZNF512, CMTM3, SF3A1, DNAH17, PABIR2, ADAMTS12, TRPC4AP, CDC42SE2, TARDBP, BASP1-AS1, CCDC182, BOD1L2, PITPNM1, CHRNA7, ZNF143,
WBP11, TIMM23, DNA2, SMAD3, EBF2, GOLPH3L, VPS13C, AHNAK, EIF2B5, SEPTIN7, SAP130, MINDY1, AASDHPPT, CSRP3, SLC10A4, PHOSPHO2, BHLHE40, RPS5, ERN2, RASSF4, OSMR, NSD3, KIFC3, RPS13, GIMAP2,
HLTF, MAP4, RAPGEF6, MYCBP, MCM3, WDR17, NR3C2, LRP12, MYO15B, GIT2, CCDC88B, GM2A, FLJ12120, CYP4X1, TEP1, SLC49A4, NEDD9, TMEM59, ELMO1, FKBP4, TIMM50, FASLG, THOP1, HRK, PTCHD3
